PMC6078963-41467 2018 5311 MOESM5 ESM.xlsx-48h OE UP Vs ATAC-Genes
Homo sapiens, Enrichr library Rummagene signatures

Study: PMC6078963
Set type: gene sets mined from supplementary tables of open-access papers
Resource: https://rummagene.com/

Labelled up (354):
KLHL31, PCSK2, XRN1, PALM3, WNT5A, INPP5F, PCSK1, RPL31, GGA3, UBP1, SLC6A13, CCPG1, PNISR, OGN, AP1M2, MINK1, INTS6L, AXIN2, STX1B, LRP5, SIN3B, PRPF8, ITGAV, RPL27, HTT,
ADGRV1, DMD, RETREG2, LCAT, SHISA4, TIAL1, RPL13A, DDIT4, KAT6A, DISC1, LRP3, SNRNP200, TUBB1, LRP12, ZMYM4, IGF2R, ACCS, RPSA, HERC3, ADAMTS10, EDAR, SYT13, F10, FECH, HIC2,
PIKFYVE, IGF2BP1, EXOC8, RPS25, CELSR2, ACTR3, SPG11, DAPK1, JUND, RFLNA, PPFIA4, MAG, RANBP10, AGO2, GATA5, AARS1, IPO8, ASPA, BOC, GXYLT2, RHOT2, VPS13A, CDC5L, ACHE, KCNAB2,
EIF4A2, FHIP2A, LMTK2, LIMK2, TSC2, EFHC2, RPL14, KCNK6, ARMC1, NME5, JMJD6, TENM4, TMEM178B, TRIM9, SMPD4, ACSBG2, VAMP1, COL18A1, RPS3A, B4GAT1, EPG5, TRMT44, SCARB2, FSD1, GOLGA2,
KDSR, ATL1, SMPX, STRN, EHMT2, FKRP, UBA52, ASB1, KLF9, TMEM120B, PCP4L1, GATAD2B, FRS2, OSBP, SOS1, KANK2, KMT2A, RPL11, TFAP2A, NDRG2, SCRIB, SEMA3D, EXOC4, PITX2, PTCH2,
CA5A, EFS, HDAC10, CASTOR1, BCL9, FBXW8, RPS3, HSD11B2, FBXW5, GON4L, GRK3, BRAF, NCOA2, AMD1, REV1, NPNT, CPLX2, GALNT2, SHC2, DHTKD1, CABLES1, CCDC102A, GPCPD1, BMAL2, RAB11FIP3,
NOTCH2, RPL7A, TRIP11, SLC1A1, PLPBP, MIEF2, FAM149B1, CCNI, RPS9, SERPIND1, NUMA1, COL4A5, PIK3R1, EFHD2, ACTN4, BTBD7, TAF1, SMURF2, NCBP3, USP47, CALCA, CDH6, CHD1, PLXNA4, ALDH4A1,
LHFPL3, SLC25A37, EGFL6, NUP98, GCH1, NAT14, LURAP1, DYRK1B, DENND5B, EHD3, KDM4C, ATP7A, PRUNE1, PLCG1, CTNNAL1, KLF13, VPS39, YTHDC1, ZDHHC17, ZBTB43, KLF4, USP25, EYA4, UHMK1, TMEM82,
HEG1, BRINP1, RPSA2, VIM, GOLGA3, NUDT4, GAL3ST4, C6, ADPGK, KIZ, FBXO22, DGCR2, DPYSL3, YOD1, RHBG, DYNC1I1, RIPOR2, VKORC1, VANGL2, CXADR, RPGRIP1L, PPP2CA, SYTL1, GUCY1B1, RACK1,
TBC1D25, TOP2B, TUBA1C, SLIT3, TTC21B, USP49, BCAM, HIP1, RIF1, TMEM38A, JPH2, SYT4, B3GALT6, ELOB, FAM199X, ESRP2, GFPT1, STAT6, ITSN1, PPM1E, TMBIM1, PACS2, ADAMTS5, LIMCH1, SCARA5,
STK3, RHAG, FLII, ABCG1, ANKRD13B, RNF217, PLCB3, HAS3, ROBO3, CDK4, PTCH1, NBAS, NXPE3, EIF3F, ADCY5, WDR35, UNC5B, SMAP2, TRPS1, DTX2, RPL13, MEPCE, TET3, PRKRA, APC,
PLBD1, RBP4, AGTPBP1, TGFB2, LRP8, HPS1, SOX10, SRP68, NOVA1, BNIPL, ANKS3, EIF2AK2, MINDY2, SNAP47, FGFR2, IER2, VAMP2, PDYN, SPTB, PLEKHM1, SLC16A4, ARHGEF11, GATM, MBTPS1, TUBA1A,
MBNL1, NDRG4, TPRA1, ORAI2, PGAP6, CPEB4, KIF3B, SHCBP1, SALL4, SFXN1, FBXO3, BCOR, RAB3GAP2, CHD8, MAPK6, SUN1, RPL23A, LAS1L, RHBDL2, TBX4, TMF1, BNIP3, TAF1L, CASD1, PHYKPL,
RPS10, SYNM, ANKRD13A, CDC42BPB, SNAP29, ADGRA2, HAPLN3, AACS, CERK, ATP2A1, GAPVD1, CHFR, FA2H, ADA, GOT1, CHD1L, OPCML, SEC23A, TNC, KATNAL1, KANK3, CEP290, OGA, CAPN7, YY1AP1,
SUOX, PYCR3, ENTPD3, PRCC
